snRNA (adenine-N6)-methylation
Sus scrofa, Gene Ontology annotations

The posttranscriptional N6-methylation of an adenine residue in an snRNA molecule.

Identifier: GO:0120049
Parent terms: is a snRNA modification
Aspect: biological process
Evidence codes: IEA electronic annotation

Genes annotated directly (2):
- METTL16 (methyltransferase 16, RNA N6-adenosine): involved in, IEA
- METTL4 (methyltransferase 4, N6-adenosine): involved in, IEA
